Gene set: Mesenchymal Stem cell:Synovium
Species: Homo sapiens
Database: Enrichr library CellMarker Augmented 2021
Set type: marker genes of a cell type
Resource: http://biocc.hrbmu.edu.cn/CellMarker/

Genes (9):
NGFR, PECAM1, KIT, BSG, CD44, THY1, CD34, ENG, PTPRC
